Organism: Homo sapiens
Source: Gene Ontology annotations
Aspect: cellular component
Evidence codes: TAS traceable author statement

Genes annotated directly (4):
- NOP10 (NOP10 ribonucleoprotein): part of, TAS PMID:22527283
- DKC1 (dyskerin pseudouridine synthase 1): part of, TAS PMID:22527283
- GAR1 (GAR1 ribonucleoprotein): part of, TAS PMID:22527283
- NHP2 (NHP2 ribonucleoprotein): part of, TAS PMID:22527283

GO term: box H/ACA scaRNP complex
A box H/ACA RNP complex that is located in the Cajal body of the nucleoplasm. In higher eukaryotes, box H/ACA RNP located in Cajal bodies mediate pseudouridylation of spliceosomal snRNAs.
Identifier: GO:0072589
Synonyms: nucleoplasmic box H/ACA RNP pseudouridylase complex
Parent terms: is a box H/ACA RNP complex; is a nuclear protein-containing complex; is a catalytic complex; part of Cajal body
